GO term: borate transmembrane transport
Species: Saccharomyces cerevisiae S288C
Database: Gene Ontology annotations
Description: The process in which borate is transported across a membrane. Borate is the anion (BO3)3-; boron is a group 13 element, with properties which are borderline between metals and non-metals.
Identifier: GO:0035445
Synonyms: borate membrane transport
Parent terms: is a borate transport; is a transmembrane transport
Aspect: biological process
Evidence codes: IEA electronic annotation; IMP mutant phenotype

Genes annotated directly (3):
- ATR2 (Atr2p): involved in, IMP PMID:21621519; IEA
- BOR1 (Bor1p): involved in, IEA
- ATR1 (borate transporter): involved in, IEA
